Set: Signaling by NOTCH1 in Cancer
Species: Homo sapiens
Database: Harmonizome dataset Reactome Pathways 2024
Link: https://reactome.org/PathwayBrowser/#/R-HSA-2644603
Set type: pathway
Association: protein-pathway associations from curated pathways
Measurement: association by literature curation

Genes (58):
- EP300 (EP300 lysine acetyltransferase)
- DLL4 (delta like canonical Notch ligand 4)
- RBX1 (ring-box 1)
- HDAC6 (histone deacetylase 6)
- PSEN2 (presenilin 2)
- CUL1 (cullin 1)
- HDAC1 (histone deacetylase 1)
- HDAC8 (histone deacetylase 8)
- HES1 (hes family bHLH transcription factor 1)
- HDAC5 (histone deacetylase 5)
- HDAC7 (histone deacetylase 7)
- RPS27A (ribosomal protein S27a)
- HEYL (hes related family bHLH transcription factor with YRPW motif like)
- UBB (ubiquitin B)
- NEURL1B (neuralized E3 ubiquitin protein ligase 1B)
- CCNC (cyclin C)
- FBXW7 (F-box and WD repeat domain containing 7)
- TBL1XR1 (TBL1X/Y related 1)
- APH1A (aph-1A gamma-secretase subunit)
- MAML1 (mastermind like transcriptional coactivator 1)
- HDAC9 (histone deacetylase 9)
- UBA52 (ubiquitin A-52 residue ribosomal protein fusion product 1)
- CREBBP (CREB binding lysine acetyltransferase)
- JAG2 (jagged canonical Notch ligand 2)
- SNW1 (SNW domain containing 1)
- HDAC3 (histone deacetylase 3)
- APH1B (aph-1B gamma-secretase subunit)
- PSENEN (presenilin enhancer, gamma-secretase subunit)
- MIB2 (MIB E3 ubiquitin protein ligase 2)
- HES5 (hes family bHLH transcription factor 5)
- KAT2B (lysine acetyltransferase 2B)
- RBPJ (recombination signal binding protein for immunoglobulin kappa J region)
- ADAM17 (ADAM metallopeptidase domain 17)
- NCOR1 (nuclear receptor corepressor 1)
- HDAC2 (histone deacetylase 2)
- JAG1 (jagged canonical Notch ligand 1)
- HEY2 (hes related family bHLH transcription factor with YRPW motif 2)
- PSEN1 (presenilin 1)
- DLL1 (delta like canonical Notch ligand 1)
- HDAC11 (histone deacetylase 11)
- HEY1 (hes related family bHLH transcription factor with YRPW motif 1)
- MYC (MYC proto-oncogene, bHLH transcription factor)
- MIB1 (MIB E3 ubiquitin protein ligase 1)
- HDAC10 (histone deacetylase 10)
- UBC (ubiquitin C)
- NCOR2 (nuclear receptor corepressor 2)
- HDAC4 (histone deacetylase 4)
- SKP1 (S-phase kinase associated protein 1)
- KAT2A (lysine acetyltransferase 2A)
- CDK8 (cyclin dependent kinase 8)
- MAML2 (mastermind like transcriptional coactivator 2)
- NCSTN (nicastrin)
- MAMLD1 (mastermind like domain containing 1)
- TBL1X (transducin beta like 1 X-linked)
- NEURL1 (neuralized E3 ubiquitin protein ligase 1)
- MAML3 (mastermind like transcriptional coactivator 3)
- ADAM10 (ADAM metallopeptidase domain 10)
- NOTCH1 (notch receptor 1)
